GO term: intracellular protein transmembrane transport
Species: Dictyostelium discoideum
Database: Gene Ontology annotations
Description: The directed movement of proteins in a cell, from one side of a membrane to another by means of some agent such as a transporter or pore.
Identifier: GO:0065002
Synonyms: intracellular membrane translocation of a protein; intracellular protein membrane transport; intracellular protein transport across a membrane
Parent terms: is a intracellular protein transport; is a protein transmembrane transport
Child terms with annotated genes: SRP-dependent cotranslational protein targeting to membrane, translocation (5); protein import into peroxisome matrix, translocation (1); post-translational protein targeting to membrane, translocation (3); protein transmembrane import into intracellular organelle (21)
Aspect: biological process
Evidence codes: IBA biological aspect of ancestor

Genes annotated directly (1):
- DDB_G0269546 (C2 calcium-dependent membrane targeting domain-containing protein): involved in, IBA

Further genes annotated to more specific terms (27):
- pex7 (WD40 repeat-containing protein)
- pex13 (SH3 domain-containing protein)
- tom40 (mitochondrial porin)
- pex12 (RING zinc finger-containing protein)
- sec61b (protein transport protein SEC61 beta subunit)
- dnajc19 (mitochondrial import inner membrane translocase subunit 14)
- sec61a (SecY family protein)
- pex1 (peroxin 1)
- srp14-2 (signal recognition particle 14 kDa subunit)
- timm17 (mitochondrial import inner membrane translocase subunit 17)
- grpE (molecular chaperone)
- pex4 (peroxin 4)
- pex14 (peroxin 14)
- DDB_G0286541 (hypothetical protein)
- srp54 (signal recognition particle 54 kDa subunit)
- pex2 (RING zinc finger-containing protein)
- romo1 (reactive oxygen species modulator)
- srp14-1 (signal recognition particle 14 kDa subunit)
- DDB_G0291892 (hypothetical protein)
- DDB_G0270196 (NIF domain-containing protein)
- DDB_G0292818 (Zim17-type zinc finger-containing protein)
- pex5 (peroxin 5)
- pex6 (AAA ATPase domain-containing protein)
- timm16 (mitochondrial import inner membrane translocase subunit 16)
- sec61g (protein transport protein SEC61 gamma subunit)
- pex10 (RING zinc finger-containing protein)
- tom7 (translocase of outer mitochondrial membrane)
